AC011558.5
Homo sapiens, miEAA, NPInter mature

microRNAs (7):
- hsa-miR-346
- hsa-miR-138-2-3p
- hsa-miR-372-3p
- hsa-miR-129-5p
- hsa-miR-20b-3p
- hsa-miR-373-3p
- hsa-miR-106a-3p
